Organism: Homo sapiens
Source: Harmonizome dataset NURSA Protein Complexes
Set type: protein complex
Association: protein-protein complex associations by identification of protein in complex recovered using IP-MS
Measurement: protein complex by immuno-precipitation followed by mass spectrometry

Genes (147):
- MYH9 (myosin heavy chain 9)
- MATR3 (matrin 3)
- EEF1G (eukaryotic translation elongation factor 1 gamma)
- GAPDH (glyceraldehyde-3-phosphate dehydrogenase)
- PCBP2 (poly(rC) binding protein 2)
- PLIN3 (perilipin 3)
- IQGAP1 (IQ motif containing GTPase activating protein 1)
- CDKN1B (cyclin dependent kinase inhibitor 1B)
- KNSTRN (kinetochore localized astrin (SPAG5) binding protein)
- RAVER1 (ribonucleoprotein, PTB binding 1)
- FLNA (filamin A)
- CDK17 (cyclin dependent kinase 17)
- TXN (thioredoxin)
- SPART (spartin)
- NDRG1 (N-myc downstream regulated 1)
- HSPD1 (heat shock protein family D (Hsp60) member 1)
- CUL1 (cullin 1)
- HNRNPK (heterogeneous nuclear ribonucleoprotein K)
- KARS1 (lysyl-tRNA synthetase 1)
- CCAR2 (cell cycle and apoptosis regulator 2)
- DLAT (dihydrolipoamide S-acetyltransferase)
- SEC16A (SEC16 homolog A, endoplasmic reticulum export factor)
- UBAP2L (ubiquitin associated protein 2 like)
- AP2M1 (adaptor related protein complex 2 subunit mu 1)
- CDT1 (chromatin licensing and DNA replication factor 1)
- GTF2I (general transcription factor IIi)
- RIF1 (replication timing regulatory factor 1)
- CCNA2 (cyclin A2)
- TUBB4B (tubulin beta 4B class IVb)
- KIF11 (kinesin family member 11)
- XPO1 (exportin 1)
- HSPA2 (heat shock protein family A (Hsp70) member 2)
- TUBA1C (tubulin alpha 1c)
- CKAP5 (cytoskeleton associated protein 5)
- CUL2 (cullin 2)
- PLOD3 (procollagen-lysine,2-oxoglutarate 5-dioxygenase 3)
- UBA52 (ubiquitin A-52 residue ribosomal protein fusion product 1)
- MARS1 (methionyl-tRNA synthetase 1)
- DDX3Y (DEAD-box helicase 3 Y-linked)
- RPLP0 (ribosomal protein lateral stalk subunit P0)
- LDHA (lactate dehydrogenase A)
- CDKN1A (cyclin dependent kinase inhibitor 1A)
- TUBA3E (tubulin alpha 3e)
- FGR (FGR proto-oncogene, Src family tyrosine kinase)
- TUBB (tubulin beta class I)
- HSPA1B (heat shock protein family A (Hsp70) member 1B)
- PLOD2 (procollagen-lysine,2-oxoglutarate 5-dioxygenase 2)
- DNM2 (dynamin 2)
- CNOT7 (CCR4-NOT transcription complex subunit 7)
- PLOD1 (procollagen-lysine,2-oxoglutarate 5-dioxygenase 1)
- VIM (vimentin)
- MSH2 (mutS homolog 2)
- EEF1A1 (eukaryotic translation elongation factor 1 alpha 1)
- ADSL (adenylosuccinate lyase)
- EPRS1 (glutamyl-prolyl-tRNA synthetase 1)
- HSPA6 (heat shock protein family A (Hsp70) member 6)
- CNOT1 (CCR4-NOT transcription complex subunit 1)
- E2F4 (E2F transcription factor 4)
- RPS18 (ribosomal protein S18)
- ACTG1 (actin gamma 1)
- TTN (titin)
- PKM (pyruvate kinase M1/2)
- CCT3 (chaperonin containing TCP1 subunit 3)
- TRIM21 (tripartite motif containing 21)
- CCT5 (chaperonin containing TCP1 subunit 5)
- GMNN (geminin DNA replication inhibitor)
- SKP2 (S-phase kinase associated protein 2)
- KIF14 (kinesin family member 14)
- NIBAN2 (niban apoptosis regulator 2)
- TRIM33 (tripartite motif containing 33)
- HSPB1 (heat shock protein family B (small) member 1)
- TUBB2A (tubulin beta 2A class IIa)
- CNOT2 (CCR4-NOT transcription complex subunit 2)
- CUL5 (cullin 5)
- SKP1 (S-phase kinase associated protein 1)
- DARS1 (aspartyl-tRNA synthetase 1)
- RARS1 (arginyl-tRNA synthetase 1)
- ACTG2 (actin gamma 2, smooth muscle)
- DDB1 (damage specific DNA binding protein 1)
- CCT8 (chaperonin containing TCP1 subunit 8)
- IGFBP3 (insulin like growth factor binding protein 3)
- INF2 (inverted formin 2)
- EEF2 (eukaryotic translation elongation factor 2)
- HNRNPU (heterogeneous nuclear ribonucleoprotein U)
- CCT4 (chaperonin containing TCP1 subunit 4)
- PCBP1 (poly(rC) binding protein 1)
- SNRNP200 (small nuclear ribonucleoprotein U5 subunit 200)
- IPO5 (importin 5)
- CKS2 (CDC28 protein kinase regulatory subunit 2)
- HSPA1L (heat shock protein family A (Hsp70) member 1 like)
- DHX9 (DExH-box helicase 9)
- TCP1 (t-complex 1)
- TUBB6 (tubulin beta 6 class V)
- GCN1 (GCN1 activator of EIF2AK4)
- FHL3 (four and a half LIM domains 3)
- DCD (dermcidin)
- PCNA (proliferating cell nuclear antigen)
- TRIP11 (thyroid hormone receptor interactor 11)
- CDKN1C (cyclin dependent kinase inhibitor 1C)
- PUM1 (pumilio RNA binding family member 1)
- CLASP2 (cytoplasmic linker associated protein 2)
- ANKS3 (ankyrin repeat and sterile alpha motif domain containing 3)
- HSP90AB1 (heat shock protein 90 alpha family class B member 1)
- ELOB (elongin B)
- CCNB1 (cyclin B1)
- XRCC4 (X-ray repair cross complementing 4)
- COPZ1 (coat protein complex I subunit zeta 1)
- FMNL1 (formin like 1)
- CLTC (clathrin heavy chain)
- HSP90AA1 (heat shock protein 90 alpha family class A member 1)
- CTNND1 (catenin delta 1)
- CLASP1 (cytoplasmic linker associated protein 1)
- CDK15 (cyclin dependent kinase 15)
- TRIP13 (thyroid hormone receptor interactor 13)
- RRM2 (ribonucleotide reductase regulatory subunit M2)
- GAPVD1 (GTPase activating protein and VPS9 domains 1)
- CDK3 (cyclin dependent kinase 3)
- HSPA8 (heat shock protein family A (Hsp70) member 8)
- EIF4A3 (eukaryotic translation initiation factor 4A3)
- CRBN (cereblon)
- CCT6A (chaperonin containing TCP1 subunit 6A)
- CCT7 (chaperonin containing TCP1 subunit 7)
- MAP7 (microtubule associated protein 7)
- CLINT1 (clathrin interactor 1)
- EIF4A2 (eukaryotic translation initiation factor 4A2)
- SQSTM1 (sequestosome 1)
- AHNAK (AHNAK nucleoprotein)
- HNRNPM (heterogeneous nuclear ribonucleoprotein M)
- ARHGEF2 (Rho/Rac guanine nucleotide exchange factor 2)
- IARS1 (isoleucyl-tRNA synthetase 1)
- EIF4G1 (eukaryotic translation initiation factor 4 gamma 1)
- CDK2 (cyclin dependent kinase 2)
- EEF1A2 (eukaryotic translation elongation factor 1 alpha 2)
- SYNE2 (spectrin repeat containing nuclear envelope protein 2)
- HSPA5 (heat shock protein family A (Hsp70) member 5)
- ANXA1 (annexin A1)
- TUBB7P (tubulin beta 7 pseudogene)
- LARS1 (leucyl-tRNA synthetase 1)
- SPAG5 (sperm associated antigen 5)
- CAT (catalase)
- EIF3C (eukaryotic translation initiation factor 3 subunit C)
- CKS1B (CDC28 protein kinase regulatory subunit 1B)
- RBL2 (RB transcriptional corepressor like 2)
- CCT2 (chaperonin containing TCP1 subunit 2)
- DYNLL2 (dynein light chain LC8-type 2)
- C4B (complement C4B (Chido/Rodgers blood group))
- UBA1 (ubiquitin like modifier activating enzyme 1)

Gene list: BL7394 (CDK2)
